GO term: lateral sprouting from an epithelium
Species: Homo sapiens
Database: Gene Ontology annotations
Description: The process in which a branch forms along the side of an epithelium.
Identifier: GO:0060601
Parent terms: is a morphogenesis of an epithelium; part of morphogenesis of a branching epithelium
Child terms with annotated genes: lateral sprouting involved in lung morphogenesis (1)
Aspect: biological process
Evidence codes: ISS sequence or structural similarity

Genes annotated directly (1):
- FGFR2 (fibroblast growth factor receptor 2): involved in, ISS

Further genes annotated to more specific terms (1):
- CELSR1 (cadherin EGF LAG seven-pass G-type receptor 1)
